Set: lrat
Organism: Homo sapiens
Source: Harmonizome dataset GeneRIF Biological Term Annotations
Set type: biological term
Association: gene-biological term associations from literature-supported statements describing functions of genes
Measurement: association by literature curation
lecithin retinol acyltransferase (phosphatidylcholine--retinol O-acyltransferase). The protein encoded by this gene localizes to the endoplasmic reticulum, where it catalyzes the esterification of all-trans-retinol into all-trans-retinyl ester. This reaction is an important step in vitamin A metabolism in the visual system. Mutations in this gene have been associated with early-onset severe retinal dystrophy and Leber congenital amaurosis 14. Alternative splicing results in multiple transcript variants. [provided by RefSeq, Aug 2014] (NCBI Entrez Gene Database, 9227)

Genes (5):
- LRAT (lecithin retinol acyltransferase)
- PLAAT2 (phospholipase A and acyltransferase 2)
- PLAAT3 (phospholipase A and acyltransferase 3)
- RBP1 (retinol binding protein 1)
- SERPINF1 (serpin family F member 1)
